Organism: Mus musculus
Source: MSigDB 2026.2.Mm, GO molecular function

Members (11):
- Smarca1 (SNF2 related chromatin remodeling ATPase 1)
- Anxa1 (annexin A1)
- Fxr1 (FMR1 autosomal homolog 1)
- Fmr1 (fragile X messenger ribonucleoprotein 1)
- Ddx3x (DEAD box helicase 3, X-linked)
- Smarcal1 (SNF2 related chromatin remodeling ATPase like 1)
- Zranb3 (zinc finger, RAN-binding domain containing 3)
- Trp53 (transformation related protein 53)
- Recql (RecQ protein-like)
- Hnrnpa1 (heterogeneous nuclear ribonucleoprotein A1)
- Rad54l (RAD54 like (S. cerevisiae))

Set: GOMF_ANNEALING_ACTIVITY
annealing activity
Exact source: GO:0140666
